Organism: Homo sapiens
Source: Orphanet rare diseases and associated genes

Associated genes (1):
- TBCE (tubulin folding cofactor E): disease-causing germline mutation(s), PMID:12389028

Disease: Autosomal recessive Kenny-Caffey syndrome
A rare, primary bone dysplasia characterized by prenatal and postnatal growth retardation, short stature, cortical thickening and medullary stenosis of the long bones, absent diploic space in the skull bones, hypocalcemia due to the hypoparathyroidism, small hands and feet, delayed mental and motor development, intellectual disability, dental anomalies, and dysmorphic features, including prominent forehead, small deep-set eyes, beaked nose, and micrognathia.
Identifier: ORPHA:93324
Parent terms: is a Kenny-Caffey syndrome
